Organism: Homo sapiens
Source: miEAA, GO Annotations indirect mature

microRNAs (243):
hsa-miR-130b-3p hsa-miR-18a-3p hsa-miR-7158-3p hsa-miR-17-5p hsa-miR-205-5p hsa-miR-26a-5p hsa-miR-19a-5p hsa-miR-129-5p hsa-miR-1251-3p hsa-miR-648 hsa-let-7c-5p hsa-miR-4710 hsa-miR-885-5p hsa-miR-759 hsa-let-7i-5p hsa-miR-4526 hsa-miR-3685 hsa-miR-450b-5p hsa-miR-3149 hsa-miR-4328 hsa-miR-184 hsa-miR-92a-3p hsa-miR-186-5p hsa-miR-891a-3p hsa-miR-6746-5p
hsa-miR-20a-5p hsa-miR-3941 hsa-miR-433-3p hsa-miR-664a-3p hsa-miR-660-3p hsa-miR-124-3p hsa-miR-3174 hsa-miR-411-5p hsa-miR-6514-3p hsa-miR-106b-5p hsa-miR-8485 hsa-miR-1236-3p hsa-miR-4769-3p hsa-miR-636 hsa-miR-6873-3p hsa-miR-548f-5p hsa-miR-520a-3p hsa-miR-3120-3p hsa-miR-513a-3p hsa-miR-1245a hsa-miR-302c-3p hsa-miR-4723-3p hsa-miR-3616-5p hsa-miR-1238-3p hsa-miR-921
hsa-miR-548g-5p hsa-miR-6887-3p hsa-miR-520d-5p hsa-miR-4500 hsa-miR-889-5p hsa-miR-98-5p hsa-miR-507 hsa-miR-33b-5p hsa-miR-524-5p hsa-miR-7852-3p hsa-miR-2276-5p hsa-miR-4699-5p hsa-miR-1279 hsa-miR-4294 hsa-miR-642a-5p hsa-miR-302a-3p hsa-miR-1-3p hsa-miR-125a-5p hsa-let-7a-5p hsa-miR-3622b-3p hsa-miR-4727-5p hsa-miR-6817-3p hsa-miR-4691-5p hsa-miR-379-5p hsa-miR-3666
hsa-miR-20a-3p hsa-miR-8060 hsa-miR-3929 hsa-miR-8079 hsa-miR-6771-5p hsa-miR-665 hsa-miR-345-5p hsa-miR-193b-5p hsa-miR-222-3p hsa-miR-301b-3p hsa-miR-199a-5p hsa-miR-3927-3p hsa-let-7f-5p hsa-miR-1271-3p hsa-miR-6800-5p hsa-miR-93-3p hsa-miR-196a-5p hsa-miR-5001-3p hsa-miR-6892-3p hsa-let-7g-5p hsa-miR-4735-5p hsa-miR-615-3p hsa-miR-3606-3p hsa-miR-148b-3p hsa-miR-557
hsa-miR-1257 hsa-miR-4469 hsa-miR-30c-5p hsa-miR-224-5p hsa-miR-33a-5p hsa-miR-30b-5p hsa-miR-4671-5p hsa-miR-6895-3p hsa-miR-150-5p hsa-miR-106a-5p hsa-miR-6831-5p hsa-miR-7977 hsa-miR-550a-3-5p hsa-miR-3680-3p hsa-miR-200c-3p hsa-miR-409-3p hsa-miR-6884-5p hsa-miR-1178-3p hsa-miR-548aw hsa-miR-329-3p hsa-miR-362-3p hsa-miR-5683 hsa-miR-6795-3p hsa-miR-373-5p hsa-miR-6826-3p
hsa-miR-6792-3p hsa-miR-93-5p hsa-miR-4458 hsa-miR-144-3p hsa-miR-302b-3p hsa-miR-4478 hsa-miR-520d-3p hsa-miR-4775 hsa-miR-3170 hsa-miR-372-5p hsa-miR-214-5p hsa-miR-365a-3p hsa-miR-371a-5p hsa-miR-3692-3p hsa-miR-1180-3p hsa-miR-3611 hsa-miR-22-3p hsa-miR-4433b-5p hsa-miR-6073 hsa-let-7e-5p hsa-miR-3622a-3p hsa-miR-3529-5p hsa-miR-616-5p hsa-miR-204-5p hsa-miR-6719-3p
hsa-miR-564 hsa-miR-526b-3p hsa-miR-573 hsa-miR-130a-3p hsa-miR-328-3p hsa-miR-7110-3p hsa-miR-30a-5p hsa-miR-331-3p hsa-miR-6855-5p hsa-miR-3183 hsa-miR-202-3p hsa-miR-1468-3p hsa-miR-1244 hsa-miR-3660 hsa-miR-4797-5p hsa-miR-6515-3p hsa-miR-519d-3p hsa-miR-5690 hsa-miR-5193 hsa-miR-6833-3p hsa-miR-19b-3p hsa-miR-520b-3p hsa-miR-6755-3p hsa-miR-19b-1-5p hsa-miR-6758-3p
hsa-miR-603 hsa-miR-6738-3p hsa-miR-27b-3p hsa-miR-301a-3p hsa-miR-155-3p hsa-miR-520c-3p hsa-miR-670-3p hsa-miR-183-5p hsa-miR-3622b-5p hsa-miR-3934-3p hsa-miR-7154-5p hsa-miR-550a-5p hsa-miR-4295 hsa-miR-485-5p hsa-miR-6811-3p hsa-miR-513c-3p hsa-miR-203a-3p hsa-miR-7151-5p hsa-miR-4724-5p hsa-miR-548x-5p hsa-miR-30e-5p hsa-miR-4768-5p hsa-miR-122-5p hsa-miR-149-5p hsa-miR-372-3p
hsa-miR-302e hsa-miR-1294 hsa-miR-19a-3p hsa-miR-302d-3p hsa-miR-196b-5p hsa-miR-25-3p hsa-miR-155-5p hsa-miR-520e-3p hsa-miR-4646-3p hsa-let-7d-5p hsa-miR-373-3p hsa-let-7b-5p hsa-miR-6730-3p hsa-miR-744-5p hsa-miR-454-3p hsa-miR-6769b-3p hsa-miR-4522 hsa-miR-6074 hsa-miR-6817-5p hsa-miR-23b-3p hsa-miR-6749-3p hsa-miR-3124-3p hsa-miR-3157-5p hsa-miR-590-3p hsa-miR-4795-5p
hsa-miR-4691-3p hsa-miR-31-5p hsa-miR-371b-5p hsa-miR-6832-5p hsa-miR-4539 hsa-miR-30d-5p hsa-miR-4766-5p hsa-miR-520f-3p hsa-miR-6890-5p hsa-miR-20b-5p hsa-miR-1298-5p hsa-miR-6767-3p hsa-miR-19b-2-5p hsa-miR-6818-5p hsa-miR-2277-3p hsa-miR-548aj-5p hsa-miR-3677-5p hsa-miR-18a-5p

microRNA set: protein kinase A signaling (GO:0010737)
